# Complement System Defects in Systemic Lupus Erythematosis

Organism: Homo sapiens
Source: Enrichr library Elsevier Pathway Collection
Set type: genes taking part in a curated pathway
Resource: http://www.transgene.ru/disease-pathways/

Genes (23):
C1QA, C1R, C1S, C2, C3, C3AR1, C4B, C5, C5AR1, C6, C7, C8A, C9, CD93, CR1, CR2, CRP, FCGR2B, ITGAM, LRP1, MASP1, MASP2, MBL2
